# ICHAD syndrome

Organism: Homo sapiens
Source: Rat Genome Database disease ontology annotations
Evidence codes: IAGP association of genotype and phenotype

An immune system disease characterized by onset of immunodysregulation, craniofacial anomalies, hearing impairment, athelia, and developmental delay soon after birth or in early infancy that has material basis in heterozygous gain-of-function mutation in the IKZF2 gene on chromosome 2q34. Affected individuals have recurrent, mainly respiratory, infections and may have autoimmune features.

Genes annotated directly (1):
- IKZF2 (IKAROS family zinc finger 2): IAGP from ClinVar; IAGP from OMIM; IAGP from ClinVar PMID:25741868; 1 more

Identifier: DOID:0070796
Synonyms: ICHAD; immunodysregulation, craniofacial anomalies, hearing impairment, athelia, and developmental delay
Parent terms: is a autosomal dominant disease; is a immune system disease; is a Amastia; is a Hearing Loss; is a Developmental Disabilities; is a Craniofacial Abnormalities
